Organism: Homo sapiens
Source: DisGeNET, curated associations
Class: Sign or Symptom

Associated genes (84):
- TNF (tumor necrosis factor): score 0.32; CTD; 11 papers
- CALCA (calcitonin related polypeptide alpha): score 0.31; CTD; 4 papers
- HMGB1 (high mobility group box 1): score 0.31; CTD; 1 papers
- IL1B (interleukin 1 beta): score 0.31; CTD; 6 papers
- TAC1 (tachykinin precursor 1): score 0.31; CTD; 9 papers
- TRPV1 (transient receptor potential cation channel subfamily V member 1): score 0.31; CTD; 4 papers
- ADM (adrenomedullin): score 0.30; CTD; 1 papers
- AGER (advanced glycosylation end-product specific receptor): score 0.30; CTD; 1 papers
- AGT (angiotensinogen): score 0.30; CTD; 1 papers
- AIF1 (allograft inflammatory factor 1): score 0.30; CTD; 1 papers
- ALOX12 (arachidonate 12-lipoxygenase, 12S type): score 0.30; CTD; 1 papers
- ALOX5 (arachidonate 5-lipoxygenase): score 0.30; CTD; 1 papers
- AVP (arginine vasopressin): score 0.30; CTD; 1 papers
- BDKRB1 (bradykinin receptor B1): score 0.30; CTD; 3 papers
- BDKRB2 (bradykinin receptor B2): score 0.30; CTD; 3 papers
- CACNA2D1 (calcium voltage-gated channel auxiliary subunit alpha2delta 1): score 0.30; CTD; 3 papers
- CAMK2A (calcium/calmodulin dependent protein kinase II alpha): score 0.30; CTD; 1 papers
- CCKBR (cholecystokinin B receptor): score 0.30; CTD; 1 papers
- CNR1 (cannabinoid receptor 1): score 0.30; CTD; 1 papers
- CNR2 (cannabinoid receptor 2): score 0.30; CTD; 2 papers
- COMT (catechol-O-methyltransferase): score 0.30; CTD; 1 papers
- CRHR1 (corticotropin releasing hormone receptor 1): score 0.30; CTD; 1 papers
- CSK (C-terminal Src kinase): score 0.30; CTD; 1 papers
- DRD3 (dopamine receptor D3): score 0.30; CTD; 1 papers
- EDN1 (endothelin 1): score 0.30; CTD; 1 papers
- FOS (Fos proto-oncogene, AP-1 transcription factor subunit): score 0.30; CTD; 1 papers
- GDNF (glial cell derived neurotrophic factor): score 0.30; CTD; 1 papers
- GFAP (glial fibrillary acidic protein): score 0.30; CTD; 1 papers
- GRIN1 (glutamate ionotropic receptor NMDA type subunit 1): score 0.30; CTD; 1 papers
- GRIN2B (glutamate ionotropic receptor NMDA type subunit 2B): score 0.30; CTD; 1 papers
- HOXD1 (homeobox D1): score 0.30; CTD; 1 papers
- HTR2A (5-hydroxytryptamine receptor 2A): score 0.30; CTD; 2 papers
- IGF1 (insulin like growth factor 1): score 0.30; CTD; 1 papers
- IL1A (interleukin 1 alpha): score 0.30; CTD; 1 papers
- IL1RN (interleukin 1 receptor antagonist): score 0.30; CTD; 4 papers
- IL6 (interleukin 6): score 0.30; CTD; 3 papers
- CXCL8 (C-X-C motif chemokine ligand 8): score 0.30; CTD; 2 papers
- IL10 (interleukin 10): score 0.30; CTD; 2 papers
- INSR (insulin receptor): score 0.30; CTD; 1 papers
- ITGA2 (integrin subunit alpha 2): score 0.30; CTD; 1 papers
- KNG1 (kininogen 1): score 0.30; CTD; 17 papers
- MC1R (melanocortin 1 receptor): score 0.30; CTD; 1 papers
- MMP3 (matrix metallopeptidase 3): score 0.30; CTD; 1 papers
- MPZ (myelin protein zero): score 0.30; CTD; 1 papers
- NGF (nerve growth factor): score 0.30; CTD; 1 papers
- NOS1 (nitric oxide synthase 1): score 0.30; CTD; 1 papers
- NOS2 (nitric oxide synthase 2): score 0.30; CTD; 2 papers
- NTF3 (neurotrophin 3): score 0.30; CTD; 1 papers
- TNFRSF11B (TNF receptor superfamily member 11b): score 0.30; CTD; 1 papers
- OPRM1 (opioid receptor mu 1): score 0.30; CTD; 1 papers
- P2RX3 (purinergic receptor P2X 3): score 0.30; CTD; 1 papers
- PDYN (prodynorphin): score 0.30; CTD; 1 papers
- PNOC (prepronociceptin): score 0.30; CTD; 2 papers
- PRKCE (protein kinase C epsilon): score 0.30; CTD; 3 papers
- PRKCG (protein kinase C gamma): score 0.30; CTD; 2 papers
- PRKCZ (protein kinase C zeta): score 0.30; CTD; 1 papers
- MAPK1 (mitogen-activated protein kinase 1): score 0.30; CTD; 2 papers
- MAPK3 (mitogen-activated protein kinase 3): score 0.30; CTD; 2 papers
- MAPK7 (mitogen-activated protein kinase 7): score 0.30; CTD; 1 papers
- MAPK8 (mitogen-activated protein kinase 8): score 0.30; CTD; 1 papers
- MAPK9 (mitogen-activated protein kinase 9): score 0.30; CTD; 1 papers
- PTGER1 (prostaglandin E receptor 1): score 0.30; CTD; 1 papers
- PTGS1 (prostaglandin-endoperoxide synthase 1): score 0.30; CTD; 1 papers
- PTGS2 (prostaglandin-endoperoxide synthase 2): score 0.30; CTD; 2 papers
- PTHLH (parathyroid hormone like hormone): score 0.30; CTD; 1 papers
- RAF1 (Raf-1 proto-oncogene, serine/threonine kinase): score 0.30; CTD; 1 papers
- SCN10A (sodium voltage-gated channel alpha subunit 10): score 0.30; CTD; 1 papers
- CCL2 (C-C motif chemokine ligand 2): score 0.30; CTD; 1 papers
- SPARC (secreted protein acidic and cysteine rich): score 0.30; CTD; 1 papers
- SYN2 (synapsin II): score 0.30; CTD; 1 papers
- TACR1 (tachykinin receptor 1): score 0.30; CTD; 2 papers
- THBD (thrombomodulin): score 0.30; CTD; 1 papers
- VIP (vasoactive intestinal peptide): score 0.30; CTD; 1 papers
- CACNA1H (calcium voltage-gated channel subunit alpha1 H): score 0.30; CTD; 2 papers
- TRPA1 (transient receptor potential cation channel subfamily A member 1): score 0.30; CTD; 3 papers
- CARTPT (CART prepropeptide): score 0.30; CTD; 1 papers
- MFN2 (mitofusin 2): score 0.30; CTD; 1 papers
- PROKR1 (prokineticin receptor 1): score 0.30; CTD; 1 papers
- SCN11A (sodium voltage-gated channel alpha subunit 11): score 0.30; CTD; 1 papers
- P2RX2 (purinergic receptor P2X 2): score 0.30; CTD; 1 papers
- GAL (galanin and GMAP prepropeptide): score 0.30; CTD; 1 papers
- SLC12A5 (solute carrier family 12 member 5): score 0.30; CTD; 1 papers
- TRPV4 (transient receptor potential cation channel subfamily V member 4): score 0.30; CTD; 1 papers
- PROK2 (prokineticin 2): score 0.30; CTD; 1 papers

Disease: Tactile Allodynia
UMLS: C0751213
